Factor: TAF9B (TATA-box binding protein associated factor 9b)
Species: Homo sapiens
Database: GTRD 20.06
Method: at least one ChIP-seq meta-cluster of the factor in the promoter, -1000 to +100 bp from the transcription start site

Bound genes (622):
AAR2, AARS1, ABHD2, AC007029.1, AC007881.3, AC008280.3, AC010333.3, AC013565.3, AC016738.1, AC017002.1, AC019131.1, AC019254.1, AC087521.3, AC103591.3, AC110769.2, AC114489.1, AC114956.1, ACADM, ACP2, ACTR3, ACTR8, ADAP2, ADH5, AFF1, AGPAT4,
AKR1C1, AL139099.4, AL161937.1, AL162231.2, AL356414.1, AL357314.1, AL358933.1, AL360012.1, AL590714.1, ALG3, ALKBH3-AS1, AMMECR1, ANKMY2, ANKRD17, ANP32A, ANP32E, ANXA5, AP000769.2, AP3S1, AP3S2, APLP2, APOL2, ARHGEF6, ARID1A, ARL4A,
ARMC8, ARMCX5, ARMCX5-GPRASP2, ARPC5L, ATF1, ATG12, ATP5F1B, ATP5MF, ATP5MF-PTCD1, ATP6V1B2, ATRX, AZIN1, B3GALT1-AS1, BABAM1, BANF1, BBS1, BCAN-AS2, BEX4, BHLHE40, BICRAL, BIN1, BMS1, BRF2, BRWD1, BTG1,
BZW2, C5orf34, CAPZA1, CARD8, CARS1, CASC9, CCDC121, CCDC8, CCDC88A, CCNC, CCNI, CCNL1, CCT4, CD63, CD63-AS1, CDK12, CENPP, CEP20, CHCHD10, CHCHD2P1, CHEK1, CHM, CIAPIN1, CLASP1, CLCN3,
CNOT4, CNPY4, COG4, COMMD1, COPA, COPZ1, COQ9, COX10, COX10-DT, COX7A2, COXFA4, CPED1, CRAT, CRTC1, CSMD1, CSNK1G3, CTNNB1, CYCS, CYREN, DCAF15, DCAKD, DDIT3, DDX1, DDX19B, DLGAP1-AS6,
DNAJB2, DNAJB4, DNHD1, DPY30, DR1, DRC9, DRG2, E2F3, ECE2, EEF1A1, EEF1G, EEF2, EEFSEC, EHD1, EIF1AD, EIF2B1, EIF2D, EIF3D, EIF4A2, EIF4B, EIF4E, ELOB, ELP3, ELP4, ENO1-AS1,
ENSG00000156273, ENSG00000167774, ENSG00000182621, ENSG00000187172, ENSG00000198106, ENSG00000223745, ENSG00000224467, ENSG00000224505, ENSG00000225760, ENSG00000228274, ENSG00000230124, ENSG00000230258, ENSG00000231154, ENSG00000233529, ENSG00000236269, ENSG00000237643, ENSG00000245322, ENSG00000245694, ENSG00000245904, ENSG00000245910, ENSG00000248740, ENSG00000249307, ENSG00000249898, ENSG00000253320, ENSG00000254067,
ENSG00000254979, ENSG00000255568, ENSG00000257135, ENSG00000257221, ENSG00000257800, ENSG00000258592, ENSG00000263307, ENSG00000263809, ENSG00000269110, ENSG00000269307, ENSG00000271040, ENSG00000273015, ENSG00000273537, ENSG00000277444, ENSG00000278050, ENSG00000278144, ENSG00000278773, ENSG00000279164, ENSG00000279901, ENSG00000283299, ENTR1, EPCIP-AS1, EPOR, ERVE-5, ETAA1,
FAM133B, FAM162A, FAM204A, FBXO28, FBXO36, FCRLA, FHL1P1, FLJ46284, FOXJ3, FTL, FTX, FXR1, G2E3-AS1, GADD45A, GANC, GAS5, GBE1, GFI1B, GNL3, GOSR1, GPN1, GRIPAP1, GSTCD, GTF2H3, GTF3C3,
GTF3C5, H2AZ1, H4C8, HAUS8, HDLBP, HEXIM2, HIF1A, HJV, HMG20A, HMGCL, HNRNPH3, HOXB-AS1, HOXB2, HOXB9, HS2ST1, HSP90AB1, HUS1, ID1, ID2, ID2-AS1, IGF2BP3, IGSF1, IKBKG, IMMP1L, INTS12,
INTS5, INTS6, INTS6-AS1, IQGAP2, IQGAP2-AS1, ISLR2, KAT6A, KBTBD4, KCNQ1OT1, KCTD10, KCTD5, KDM5C, KLF10, KLHL20, KLLN, KMT2D, KNTC1, KRR1, LIMD1, LIN9, LINC00958, LINC01169, LINC01270, LINC01275, LINC01287,
LINC01531, LINC02476, LINC02577, LMAN1, LMF2, LOC100507053, LOC124902453, LOC124904154, LOC124904631, LOC124904634, LOC730098, LRCH3, LRSAM1, LZIC, MACO1, MAF, MAIP1, MALAT1, MAPK6, MAPK6-DT, MAST2, MBD6, MBTPS2, MCL1, MCRIP1,
MCU, MDH2, MED22, MED28, MED28-DT, MED4, MEIS2, Metazoa_SRP, MIA3, MIR22HG, MIR3681HG, MIR4435-2HG, MIR5087, MIR548AW, MIX23, MKRN3, MMADHC, MMP11, MNAT1, MORF4L2, MPLKIP, MRPL13, MRPL20, MRPL35, MRPL39,
MRPL42, MRPS10, MRPS31P5, MTBP, MTF2, MYO9B, NAGK, NCAPH2, NCSTN, NDUFA12, NDUFA7, NDUFAF1, NDUFC1, NDUFC2, NDUFC2-KCTD14, NDUFS2, NDUFS3, NDUFS4, NEAT1, NEK4, NELFA, NET1, NLRP1, NMNAT1, NMT1,
NOL8, NOP53, NORAD, NR1H3, NSFL1C, NSL1, NSRP1, NSUN4, ODC1, OGDH, OGT, PABPC1, PARP12, PAXBP1, PBRM1, PCCB, PCF11, PCIF1, PCLAF, PCNP, PDXK, PEAK1, PER1, PFDN4, PHIP,
PHRF1, PICALM, PIGL, PLEKHM3, PMPCA, PNP, PNRC2, POLR1H, POLR1HASP, POLR2C, PPP4R3A, PRECSIT, PSAP, PSMB6, PSMC3, PSMD12, PSMD8, PTCD1, PTEN, PTMA, PTPA, PUM1, RAB7A, RACK1, RANBP3,
RANBP3-DT, RBM15, RBM15-AS1, RBM27, RBM27-POU4F3, RBM28, RBM34, RBX1, RCOR1, REXO4, RHCE, RICTOR, RN7SL1, RNF121, RNU11, RNU2-17P, RNU2-2, RNU4-1, RNU4ATAC, RNU5A-1, RNU5B-1, RNU5D-1, RNU5E-4P, RNU5E-6P, RNU6ATAC32P,
RNU7-27P, RNVU1-15, RNVU1-19, RNVU1-2, RNVU1-21, RNVU1-22, RNVU1-26, RNVU1-28, RNVU1-2A, RNVU1-31, RNVU1-34, RNVU1-4, RPL10, RPL10A, RPL11, RPL12, RPL13A, RPL14, RPL17, RPL17-C18orf32, RPL23A, RPL26, RPL27, RPL28, RPL29,
RPL3, RPL31, RPL34, RPL34-DT, RPL35, RPL35A, RPL37A, RPL37A-DT, RPL38, RPL39, RPL4, RPL41, RPL5, RPL6, RPL7, RPL7A, RPL7L1, RPRD2, RPS14, RPS15, RPS24, RPS27, RPS28, RPS29, RPS3,
RPS4X, RPS6, RPSAP28, RPTOR, RSL1D1, RSRC2, S100A2, SAMD4A, SAMSN1, SAR1B, SAT1, SAT1-DT, SCFD1, SEC22B, SEC24C, SEC62, SEL1L3, SELENOF, SEPTIN2, SERBP1, SF3A3, SF3B3, SFTA2, SGMS1, SIX5,
SLC15A4, SLC1A5, SLC30A6, SLC30A6-DT, SLC3A2, SLC4A1AP, SLC9A1, SMG8, SMIM20, SNHG1, SNHG15, SNHG17, SNHG32, SNHG5, SNORD15A, SNORD25, SNORD26, SNORD27, SNORD42B, SNORD43, SNORD48, SNORD58B, SNORD59A, SNORD95, SNRNP27,
SPESP1, SPRED2, SPTA1, SPTLC1, SSX1, ST7L, STAG2, STAT1, STK17B, STMP1, STX16, STX16-NPEPL1, STYXL1, SUB1, SUGCT, SUPT7L, TACO1, TAF2, TAF5, TAF6, TANK, TATDN3, TBC1D10A, TBC1D19, TBCC,
TBL1X, TEFM, TFAP4, TFRC, TGDS, TGIF1, THOC2, TIMM22, TJAP1, TM2D1, TM9SF4, TMBIM6, TMEM140, TMEM242, TMEM87A, TMT1A, TOMM22, TOP3B, TOPORS, TRAPPC8, TRIB3, TRIP11, TRIP12, TRIP4, TRUB1,
TSC1, TSLIG3B, TXN, TXNDC15, TYW5, TZMP1, U8, UBAC2, UBAC2-AS1, UBE2L3, UBE2O, UBE3B, UFC1, USF2, USP21, USP28, USP3, USP9X, VPS25, WDR74, XIST, XNDC1N, YWHAE, Z82244.2, ZBTB37,
ZBTB45, ZC3H6, ZC3HC1, ZCCHC10, ZEB2, ZEB2-AS1, ZMAT2, ZNF257, ZNF343, ZNF391, ZNF518A, ZNF561, ZNF561-AS1, ZNF626, ZNF629, ZNF675, ZNF770, ZSCAN12, ZSCAN16-AS1, ZSWIM6, ZWILCH, ZZZ3
